mitotic spindle microtubule
Candida parapsilosis CDC317, Gene Ontology annotations

Any microtubule that is part of a mitotic spindle; anchored at one spindle pole.

Identifier: GO:1990498
Parent terms: is a spindle microtubule; part of mitotic spindle
Aspect: cellular component
Evidence codes: IEA electronic annotation

Genes annotated directly (2):
- MAD2 (spindle checkpoint protein): located in, IEA
- CPAR2_201100 (uncharacterized protein): located in, IEA
